ZNF605 (zinc finger protein 605)
Homo sapiens, ChEA3 tissue library, fibroblast

Content: genes co-expressed with the factor in samples of this tissue

Co-expressed genes (300):
RP11-34P1.1, ZNF536, ZC3H8, AMMECR1L, TMEM273, RPS4XP3, AP000357.4, RIMKLA, MUC5B, RP11-112J1.1, ATG4A, PLA2G5, A1CF, UBE2M, ANKFN1, TMEM233, GOLGA8G, TAF1, PLA2G10, USP3, ADAM29, FUT2BP, HAP1, PDE4C, RP11-435I10.4,
HMGB1P8, CALCB, TARM1, GPAT3, ALG3, MPPE1, C1orf94, RP11-133K1.1, PAPOLB, RASD2, RPL15P2, WNT7B, INO80B, CNOT6, CFAP74, CSF3R, INTS3, FUT9, CYP3A43, LPP, ERMN, PAQR7, KCNJ10, COX15, CABLES2,
LUC7L, ZNF701, CTD-2521M24.4, KCTD19, TTC22, MYCBPAP, FBXO24, GOSR2, POLD4, RP11-15G8.1, BORCS7, FAH, RAB3IP, RP11-111H13.1, FPR1, SPOP, RP11-153I24.5, BICDL1, CLGN, CSAD, MT1F, GPR82, ISG20L2, RP11-74C1.2, RP11-819M15.2,
VTI1A, TTC8, SUN3, RP13-130D24.1, SMARCD3, CABP4, GLIS1, WFDC8, RUNDC1, FBXL8, ATG10, C22orf39, C1orf159, TCEAL4, LIMCH1, BCAS4, CTD-2528L19.3, RP11-297L17.6, PPHLN1, RP11-889L3.1, GTF2IP11, CCDC198, SFPQ, SCAND2P, FAM153CP,
EIF1AXP1, GPX2, COX6A1P2, RP11-864N7.2, USP6, TRMT10B, FCN1, RPL32P3, PRAM1, KRT42P, PDZD2, NDRG2, PLD4, CCDC162P, ZNF674, LINC03042, CSRP3, SLC13A5, GOT1, NIBAN3, PRKAG2, KCNJ12, CATSPERG, BNIP3P37, POLR3E,
WBP4, GREB1, IPO5P1, FNBP1, EOLA2, SLC18B1, CFAP97D1, ERN2, STK4, SNX20, AC012454.4, RPS27A, PEX5L, CA5A, ASB18, DNAAF4, TERB1, ZNF383, AGMO, WTIP, XIAP, RAB21, SREK1, ZNF620, MRPL47,
NOS1, IGSF6, EIF1AX, TDRD12, PFAS, DNAH17, KCNN3, ZNF619, CCL22, ZNF445, SYTL1, RUNDC3A, FRMPD1, CCDC122, ZNF785, SLC26A8, FAM227A, TMEM145, LINC02210, ZNF490, RIOK3, FASTKD5, CCNB3P1, RP11-111M22.2, RBM5,
ZNF20, YY2, PKD1L2, MCF2L2, XKR4, LRRC28, PLA2G2C, BCL2L14, ITK, SCIMP, RP11-252A24.2, CREG2, RPL10AP6, SLC22A5, SLC43A2, DND1, SFR1, C5AR2, ZNF716, SAP130, MRPS31P5, LYRM2, IZUMO1, PHYHD1, KLHL26,
FSAF1, ZBED3, PALB2, ASB3, TMPRSS4, MRPS25, RPS6KA5, PLEKHA1, ZNF675, YY1AP1, TSLIG3C, LYRM4, CALCRL, CD2AP, RNF39, DNAJC22, MBD3, TPRN, SHROOM4, UBXN11, ZNF766, MPV17L, ACBD7, PEAK3, RP11-307A17.2,
ZNF200, CCDC180, SSBP2, RPS6P20, SMUG1, SDHAP1, KBTBD12, MAP1LC3C, CCDC9B, SPN, GNAI3, CPAMD8, KCNB1, NTPCR, ALDOC, C12orf43, SESN2, CYP4B1, ACSL6, C2orf81, RNF181, OPA3, LIMS3, PLEKHD1, PLEKHG3,
SAT2, ZNF486, ZNF470, PFN1P2, IZUMO2, SLC30A3, RHOXF2B, ISL1, CIITA, PTGR2, KLRD1, AMN1, RTN4, GSTT1, SLITRK5, SPRTN, FABP7, STOML1, HACE1, CEP63, RASGRP3, ZNF461, SLFN12L, ZRANB1, GEMIN6,
ACOT7, AGBL1, ZNF793, RP11-339B9.1, DRC3, XRCC2, NIP7, CTC-539A10.7, CEP41, AURKA, CABP7, PRKAA2, POTEI, PHLDB3, BLOC1S6, GNRHR2, RYR3, ZNF891, KYNU, FADS6, LST1, MARVELD3, AL354828.1, SMG1P7, GSDMA
